Organism: Homo sapiens
Source: GenCC gene-disease validity submissions

Genes (1):
- MYO6 (myosin VI): moderate (autosomal recessive, Ambry Genetics); strong (autosomal recessive, Labcorp Genetics (formerly Invitae)) PMID:12687499 PMID:28501645

Disease: autosomal recessive nonsyndromic hearing loss 37
Identifier: MONDO:0011912
